Organism: Danio rerio
Source: Gene Ontology annotations
Aspect: molecular function
Evidence codes: IEA electronic annotation

Genes annotated directly (1):
- slc45a1 (solute carrier family 45 member 1): enables, IEA

GO term: D-glucose:proton symporter activity
Enables the transfer of a solute or solutes from one side of a membrane to the other according to the reaction: D-glucose + H+ = D-glucose + H+. Symporter activity enables the active transport of a solute across a membrane by a mechanism whereby two or more species are transported together in the same direction in a tightly coupled process not directly linked to a form of energy other than chemiosmotic energy.
Identifier: GO:0005356
Synonyms: glucose:proton symporter activity; hydrogen:glucose symporter activity
Parent terms: is a hexose:proton symporter activity; is a D-glucose transmembrane transporter activity
